embryonic eye morphogenesis (GO:0048048)
Danio rerio, FishEnrichr library GO Biological Process 2018

Set type: genes annotated to a Gene Ontology biological process

Genes (22):
mab21l2, plxnd1, lum, axin1, pax2a, vangl2, pard3ab, rax, six3b, wnt11, cdh2, ndr2, tcf7l1a, cct3, mfap2, hs6st2, znf703, znf503, epb41l5, pitx2, six7, smarca4a
